GO term: intermembrane phospholipid transfer
Species: Aspergillus nidulans FGSC A4
Database: Gene Ontology annotations
Description: The transport of phospholipids between membranes in which a phospholipid molecule is transported through an aqueous phase from the outer leaflet of a donor membrane to the outer leaflet of an acceptor membrane.
Identifier: GO:0120010
Parent terms: is a phospholipid transport; is a intermembrane lipid transfer
Aspect: biological process
Evidence codes: IBA biological aspect of ancestor; IEA electronic annotation

Genes annotated directly (2):
- ANIA_10622 (uncharacterized protein): involved in, IBA
- ANIA_04997 (SEC14 family lipid-binding protein): involved in, IEA
